TG(20:2n6/o-18:0/20:2n6)
Homo sapiens, Harmonizome dataset HMDB Metabolites of Enzymes

Link: http://www.hmdb.ca/metabolites/HMDB53641
Set type: metabolite
Association: protein-metabolite associations by manual literature curation
Measurement: association by literature curation

Genes (34):
APOA1, APOA4, APOA5, APOB, APOC3, APOE, CD36, CEL, CES1, CETP, CPT1A, CPT1B, CPT2, DGAT1, DGAT2, LIPA, LIPC, LIPE, LIPF, LIPG, LPL, MGLL, MOGAT1, MOGAT2, MOGAT3,
MTTP, P4HB, PLB1, PNLIP, PNLIPRP1, PNLIPRP2, PNPLA3, PNPLA4, SLC27A1
